# BIOCARTA_CYTOKINE_PATHWAY

Organism: Rattus norvegicus
Source: MSigDB C2, Enrichment Map gene sets
Note: members projected from human orthologs

Genes (16):
Ifna1l1, Ifnb1, Ifng, Il10, Il13, Il15, Il16, Il17a, Il18, Il1a, Il2, Il4, Il5, Il6, Il9, Tnf
